Organism: Caenorhabditis elegans
Source: WormBase anatomy annotations

Genes expressed here (8):
- ceh-22 (Homeobox domain-containing protein;Homeobox protein ceh-22): WBPaper00005167
- ceh-6 (Homeobox protein ceh-6): WBPaper00040986
- cye-1 (G1/S-specific cyclin-E): WBPaper00005708
- efn-2 (Ephrin RBD domain-containing protein): WBPaper00044067
- let-23 (Receptor tyrosine-protein kinase let-23;receptor protein-tyrosine kinase): WBPaper00039902
- lin-12 (lin-12/Notch intracellular domain): WBPaper00002277
- lin-26 (Transcription factor lin-26): WBPaper00002551
- unc-130 (Forkhead box protein unc-130): WBPaper00040986

Structure: G1
Postembryonic blast cell, excretory socket in embryo
Identifier: WBbt:0004780
Parent terms: is a embryonic cell; is a G cell
